Organism: Homo sapiens
Source: Harmonizome dataset GeneRIF Biological Term Annotations
Set type: biological term
Association: gene-biological term associations from literature-supported statements describing functions of genes
Measurement: association by literature curation

Genes (29):
- AR (androgen receptor)
- ATXN1 (ataxin 1)
- BRCA2 (BRCA2 DNA repair associated)
- CASP9 (caspase 9)
- CFTR (CF transmembrane conductance regulator)
- CYP26B1 (cytochrome P450 family 26 subfamily B member 1)
- DAZ1 (deleted in azoospermia 1)
- DAZL (deleted in azoospermia like)
- DDX25 (DEAD-box helicase 25)
- EPHX1 (epoxide hydrolase 1)
- EPHX2 (epoxide hydrolase 2)
- FAS (Fas cell surface death receptor)
- FASLG (Fas ligand)
- GSTM1 (glutathione S-transferase mu 1)
- GSTT1 (glutathione S-transferase theta 1)
- H19 (H19 imprinted maternally expressed transcript)
- H2BW1 (H2B.W histone 1)
- INHA (inhibin subunit alpha)
- MLH3 (mutL homolog 3)
- MSH5 (mutS homolog 5)
- MTHFR (methylenetetrahydrofolate reductase)
- NANOS1 (nanos C2HC-type zinc finger 1)
- NR5A1 (nuclear receptor subfamily 5 group A member 1)
- PIWIL3 (piwi like RNA-mediated gene silencing 3)
- PIWIL4 (piwi like RNA-mediated gene silencing 4)
- POLG (DNA polymerase gamma, catalytic subunit)
- PRM1 (protamine 1)
- UBE2B (ubiquitin conjugating enzyme E2 B)
- USP26 (ubiquitin specific peptidase 26)

Set: oligozoospermia
A condition of suboptimal concentration of SPERMATOZOA in the ejaculated SEMEN to ensure successful FERTILIZATION of an OVUM. In humans, oligospermia is defined as a sperm count below 20 million per milliliter semen. (Experimental Factor Ontology, EFO_0000279)
